GO0007243 intracellular protein kinase cascade
Mus musculus, miEAA, miRWalk GO mature

microRNAs (40):
- mmu-miR-200b-3p
- mmu-miR-24-3p
- mmu-miR-30d-5p
- mmu-miR-141-3p
- mmu-miR-17-5p
- mmu-miR-483-5p
- mmu-miR-541-5p
- mmu-miR-30a-5p
- mmu-miR-758-3p
- mmu-mir-483
- mmu-let-7b-5p
- mmu-miR-19b-3p
- mmu-miR-301b-3p
- mmu-miR-425-5p
- mmu-miR-375-3p
- mmu-miR-324-3p
- mmu-miR-362-5p
- mmu-miR-30e-5p
- mmu-miR-297a-5p
- mmu-miR-106b-5p
- mmu-miR-7b-5p
- mmu-miR-31-5p
- mmu-miR-124-3p
- mmu-miR-221-3p
- mmu-miR-15a-5p
- mmu-miR-181a-5p
- mmu-miR-340-5p
- mmu-miR-136-5p
- mmu-miR-190a-5p
- mmu-miR-29a-3p
- mmu-miR-223-3p
- mmu-miR-9-5p
- mmu-miR-200c-3p
- mmu-miR-146a-5p
- mmu-miR-20a-5p
- mmu-miR-222-3p
- mmu-miR-26a-5p
- mmu-miR-149-5p
- mmu-miR-494-3p
- mmu-miR-34b-5p
